Organism: Homo sapiens
Source: Harmonizome dataset Pathway Commons Protein-Protein Interactions
Set type: interacting protein
Association: protein-protein associations from low-throughput or high-throughput protein-protein interaction data
Measurement: association by data aggregation

Genes (2031):
SLIT2, UBE2N, DOCK5, CEP43, CTPS1, EIF3M, PRR14L, NUDT16L1, HIRA, PSME4, DHX30, U2AF1, NOP56, CARD10, PBRM1, RTCB, SPTAN1, STRIP1, SSBP1, UFL1, RUVBL1, NAT10, SNRNP40, SEC24B, PPP2CB,
SKA2, PUM2, KEAP1, EHD4, TUBA3C, AFG3L2, ARFIP1, UQCRC2, CUL4B, SERPINB3, KIF11, EXOC7, WIZ, PPP2R5B, SUPV3L1, HNRNPL, RRS1, GOLGB1, STRN4, AP2A1, SF3B5, TCP1, PPP2R1B, SGO2, YY1,
IDH1, UBE2S, AKAP8L, COPG2, PEX1, SSB, TGM1, SEPTIN7, GNAI3, GNA14, RBM22, PHLDB3, PCBP1, RPL27, AIMP1, PPT1, SNX2, HIGD1A, SAFB, NACC1, RNPEP, ANKHD1, STAG2, EIF2S3, RELA,
HBA2, ELAVL1, PPA1, UBA7, RFC2, PSMD12, MCM5, PELP1, SRRM2, DDX50, TAF12, RPS3, FANCI, ACTBL2, EIF2B4, H1-4, RARS1, MYO9A, ATP1A3, ENO2, KRT78, HSPE1, RBM39, EIF4G1, EIF3F,
HSPA6, HSPA1L, ARPC3, GABARAPL1, STRN, TUBGCP4, CDK4, NELFCD, ARID1A, DDX56, GNAL, DSG1, HTATSF1, GNB1L, NELFB, MACF1, AHNAK, SERPINB13, ANLN, AKAP9, TMEM109, VCL, GRPEL1, SCYL2, STK4,
SMARCE1, RPS27, MAP2K4, PAFAH1B3, HBS1L, CUL1, WDR18, PSMD1, GEMIN5, PGAM5, PUM1, ANKRD11, LRRC1, NFIC, RREB1, POLR2A, ACACA, MSH2, HAUS5, TBL1XR1, SMARCA5, UCHL5, NAP1L4, RAP1B, RPS9,
TANC2, FOXK2, FANCD2, GTF2B, SRSF7, ACSM3, DDX17, NME4, FLNB, HPRT1, DDRGK1, DAP3, PSMC4, MARS1, SFPQ, CUL4A, KRT31, PSMB3, AKAP5, EIF2B3, LIMS1, KRT6A, RBM7, MAD1L1, DOCK7,
PES1, MAP7, OCRL, ATP5MG, EPB41L3, AFG2A, KRT71, RPL26, RPS14, YES1, CPOX, TENM3, FSCN1, AP2B1, PSMD11, PRKCI, ERP44, PSMD6, CHD3, SERPINH1, CCT5, ATP6V1B2, G3BP2, RBMX, MRPS35,
NDUFS3, CHD4, RPL7A, PIK3R4, EIF2D, BUB3, SLC25A13, OLA1, LDHB, RBM45, CTSA, USO1, KRT5, TUBGCP3, HNRNPA1, NUFIP2, PCCB, EIF2B2, CCNB1, AKAP1, EPS8L2, SRP54, DDX3X, PKN2, GCN1,
IPO9, ACAT1, PRPF6, ACADM, EZR, SDHB, RSL1D1, PABPC1, PRMT1, SMARCC2, TUBB2B, HARS1, MTFMT, PMVK, GRK3, KLHL12, C2CD5, RPS6KB2, LMNB1, CHD8, USP24, CPSF1, PHF5A, DNM2, DDX39A,
SRPRA, KRT76, ECT2, EIF2B1, DDX23, DDX47, DYNLL1, RPL27A, RBM4, CLP1, ZNF281, TXN, SLTM, PDIA6, CCDC86, STRAP, ANAPC2, MACROD1, PRRC2C, PRKG1, GMDS, ZC3H4, WDR36, CDK9, RBM42,
NUDC, ANXA2, SF1, NOP14, CSTF3, ASS1, SERPINB4, ZNF326, RAD21, TMOD3, GRB2, CDKN2A, CTSD, PI4KA, EPS15, NRF1, COPA, GABARAPL2, IGF2BP1, GATAD2B, GSTK1, CCND3, MEMO1, RPL13A, RFC5,
TRMT6, COPE, EIF2B5, IRS4, PPA2, LDHAL6A, SUMO3, ACO2, SERBP1, SYNE1, DOCK1, PFKM, FAF2, ARAP1, XPO4, IRAK1, COL4A5, PCF11, GSPT1, THRAP3, FASN, INTS6, MRPL43, GFPT1, SRSF3,
PNN, RPL12, CEPT1, PRDX3, FKBP4, TRIM41, WDR45B, SGO1, KRT77, AMPD1, RFX5, ALAD, MRPS22, AGPS, CAPG, TSPYL4, RAC2, ONECUT1, MED16, AQR, PSMC5, PLIN3, ABCF3, VAMP8, KCTD12,
BRD2, RPL19, IK, CYCS, MDM2, DDX46, MAP2K7, BOLA2, TRMT61A, PSMA2, RPS15A, MAP4, PRKACB, UPF2, PPID, CDKN1B, SUMO1, TDRD12, PPIL1, CAMK2D, PRPF40A, EIPR1, AP2M1, TOP2A, ZNF676,
IDH2, CYRIA, POLR2E, RPL6, PPM1G, YEATS4, CPSF4, BCAP31, KRT8, LGMN, MARK2, PPFIA3, COPS4, LRPPRC, PSMA1, IMP3, PEX2, GSDME, RNH1, SLC25A11, SMC4, ITGA5, GNB3, CDC16, YWHAZ,
CHCHD3, GTF3C4, MTAP, EIF3L, EIF5A, LENG9, EBNA1BP2, CLTC, GTF2I, PNP, PFKL, PSMD7, RUFY1, DECR1, ANK2, SOX15, SMARCA2, RPS4X, CAPZB, DHX38, THOC6, ECH1, PUS1, CHEK1, ZC3HAV1,
PARP4, ANXA11, PABPC3, TUBB2A, DPYSL2, RPS29, IGBP1, DOCK2, ZBTB21, HSPA8, PNPLA6, VPS51, HNRNPR, POLR2C, HDAC3, STRN3, SNRPD3, JUP, NQO1, GFPT2, ALDOC, TUBA1B, POLR2I, UBE2Q1, UTP18,
PPFIA2, SGPL1, ETF1, GAPDH, KBTBD6, SARS1, BRD8, CAVIN1, EIF3D, PRKAR1B, PTGES2, NCKAP1L, UBXN6, HTT, APEH, H1-5, BLVRB, USP48, CCND2, UBC, MED4, NCAPH, UBR4, FBXW7, EFTUD2,
NCOA5, PSMA6, CKB, ZYX, XPO6, SFN, ANAPC7, HBG1, RAB1A, PLRG1, ACTN4, RPS8, DIMT1, ESYT2, ALDOA, METTL13, ATP6V1H, CTNNA1, NELFE, ABCD3, NIBAN2, CPNE3, HSP90AB2P, IRF3, SEC24A,
ITGA4, GPC6, KRT4, DNAJC7, MAP3K1, GABARAP, RANGAP1, RACK1, CAT, DCTN2, VHL, TRIM21, DCTN1, TUBG2, API5, HSPA4L, CUL9, ORC3, TRAF3IP3, RPL11, VPS35, SAR1B, SNRPE, PRDX6, ETV6,
SNX12, GATAD2A, DNAJA3, VBP1, HADHB, LSM3, CDC23, PPP2R2D, NOP9, BTAF1, RAB33B, PCNT, SMARCD1, PEF1, EIF3E, CNNM3, RAD50, CNOT3, IGF2R, THOC2, TP53, PPP4R2, CCDC6, CANX, ACOT9,
EIF3K, STK25, RAF1, RBBP5, DDX5, TUBG1, NUP93, RPL14, KRT32, TRA2A, KIF5A, NUP155, POLR2B, ME2, COPB1, DSP, CDC42, UBL5, PSMD13, PYCR2, NONO, RNF2, FTSJ3, CYFIP2, RPS13,
PSD4, COPS5, PCMT1, RBBP7, KYAT3, GNAS, WAPL, KIF27, ATP1A1, NAPA, PAN2, SNRPA, GYS1, ZC3H15, CHI3L1, MTA2, PC, MICU1, NUP88, DHCR24, ZFR, RCOR3, EMG1, ITPK1, IQGAP3,
MYO1B, CLN6, LETM2, RFC4, MRM1, MBD3, PELO, CENPE, TJP1, POLR1G, PEX14, VAPA, CNOT12, AGPAT5, GNAO1, RPL23A, ITGB2, PCBD1, SMC1A, PEX5, CDC27, CTTN, ERLIN1, ARHGEF7, EIF4ENIF1,
NFKB1, SRI, CSDE1, ZNF568, MRPS34, TARDBP, CDKN2AIP, TUBB1, ALDH1L2, HNF4A, ACIN1, SEC23B, TRAF1, KIDINS220, KRT2, ATP2B4, ARGLU1, TUBB6, HSP90AA1, NDUFA2, PPP2R5E, PKM, CARD9, HNRNPDL, RFX1,
DLST, XPO1, SRSF9, ANXA1, TMPO, TSPAN10, SIKE1, NCAPD3, ESYT1, SIN3A, ITSN2, PDE4DIP, AKAP7, MCM3, DNAJB1, FERMT1, SNRPB2, DNAJA2, DIAPH1, RPS15, BBS12, DDX52, PSTPIP2, TRIP12, UBN1,
HADHA, BRIX1, ZC3HC1, KIF4A, RPS2, DDB1, TRABD, SRP19, KRT1, MAP7D1, RPL21, RO60, WDR11, MRPS14, IDH3G, PFDN2, OTULINL, RCC2, KPNA2, GNL3, HSD17B4, POLR3E, EMD, SLC25A24, KIF5C,
ATG3, RDX, CTTNBP2NL, MYL6B, MAGED2, EEF1B2, M6PR, TUBA1C, EIF4A2, PNKD, RPS23, GOLGA2, ILF3, CKAP5, RIOK1, CNOT11, RXRB, PAXIP1, MYH9, RRP1, CDK12, NME2, RRM1, PABPN1, MCM4,
DNM3, HEATR3, KRT10, KRT3, RECQL4, KTN1, C1QBP, NBN, CCN1, PPP4R3A, MRPS18B, HADH, RCBTB1, RBMXL2, CIZ1, KRT33B, XRCC4, RIF1, HNRNPA0, SCO2, POF1B, ALYREF, RFC3, KRT82, CAVIN3,
PPP2CA, STIP1, STRIP2, RNGTT, ZBTB4, RPL10, MOGS, TFB2M, RPS3A, RPL7, NCAPG, ATAD3C, DSC2, ALB, STAB1, TUBA1A, PRPH, TCERG1, CAND1, MRPS2, SCCPDH, PEX19, FUBP3, TOX4, SYNCRIP,
CLINT1, NF1, SMCHD1, PEX13, BCLAF1, ACOX1, KPNA1, RPS25, CDC5L, CALR, PKP3, CDC73, XRN2, DPF2, GPN1, RPS6KA3, TNRC6B, AP3B1, TNFAIP2, MSH6, PPP4R4, HSPA5, NUP107, NUCB2, CHMP4B,
SF3B4, NDUFS2, PPP4R3B, RPP30, ENO1, HNRNPH1, RPS6, ETFBKMT, CHMP2A, RPS28, NCAPD2, KRT19, MYBBP1A, PFDN6, DUT, MRPS31, STMN1, OAT, ARF3, RBM26, MAP1S, FASTKD2, UGP2, CYRIB, ADNP,
LTV1, PRPF8, HNRNPCL1, HNRNPA2B1, SKA3, CAPNS1, DPY30, IGHG2, RPS19, SERTAD4, RHOT1, AK2, ERCC3, UBR2, AP1B1, IQSEC1, KRT24, ATP5F1C, PTK2B, TSR1, EEF1A1P5, CTTNBP2, RPS5, SRSF5, GFAP,
DHX15, U2SURP, GANAB, FBL, DNAJA1, PRDX2, CDC37, GLRX3, CBR3, STUB1, VASP, SURF4, PFDN5, CBL, CLTA, SLC25A3, SCFD2, PDHA1, ATG4B, HNRNPC, PHGDH, ATP5PO, GTF3C1, CCT2, HASPIN,
KTI12, ILK, SHROOM3, FAF1, RBM15B, ARHGEF2, HDAC1, FAR1, SMC3, NOS2, ATP1A2, ANXA7, RPL15, CYP4Z2P, LYPLA2, TUBB3, HNRNPUL2, CAPZA1, PDXK, PTPA, EEF1G, KRT6B, GULP1, TRMT1L, NRG1,
VRK1, SRM, PDLIM7, SMARCA4, ELF2, PLS1, RALY, LMNA, PSMC2, IDH3A, ACTB, VTN, FAM120A, ESF1, SNRNP200, VIM, MAP1B, GTF3C2, PPP2R5C, CDKN1A, SRRM1, EIF3B, MEPCE, TMEM160, AKAP8,
RAN, PAK4, GNAT3, UBA52, PDCD6, NIPSNAP2, P4HA1, PPP6C, SNRPD1, MDN1, POLE, ACOT8, ALDH9A1, SEC61A1, GOLGA7, EIF4G3, KRT14, SMG7, RBM34, HSPA9, PPP1CB, SEH1L, EPPK1, DNAJC13, AASS,
LUC7L2, RPLP1, FLOT1, INPPL1, RPL30, CDK2, SKP1, PGAM2, ZC3H11A, TEX10, KARS1, SCRIB, HDAC5, VPS33A, SNUPN, SCYL1, PSMB2, PTCD3, SCAP, NRDC, ATP6V1A, MED12L, VKORC1, XPO5, EXOC1,
APOBEC3B, ERAL1, NUCLEOLIN, CARM1, EP400, ADAMTSL4, ZNF638, RBM10, MYL12A, SRPX, STK3, SHOC2, TUBA4A, YLPM1, PRKAR2A, COASY, NSF, CLASP1, DDX21, CCNA2, ATP5F1B, MRPS28, CBX3, FIBP, FKBP8,
DOK1, RAB39A, CIRBP, DYNC1H1, PHB2, CARS1, ARL1, TAOK1, GYG1, ATP5F1A, ABCF1, RBBP6, SUCLG1, DEPDC7, SF3A2, RBBP4, HELLS, NUP37, YTHDF2, SF3A1, CCT7, TBC1D2B, MKKS, ASPH, PSMD3,
RPS6KA1, TRIM28, RNF32-DT, DOCK8, CSE1L, CHD1L, MYL6, PPM1D, ZFP91, GEMIN6, TLN1, BID, LARS1, NAP1L1, NSUN2, DHX8, SF3B1, SNRPC, SRP14, WBP2, FOXK1, FLNA, TRAFD1, DDX41, GP1BB,
MAP1LC3A, EPRS1, DDX18, TNPO1, STK24, BCKDHA, NBR1, NIBAN1, SLIRP, HNRNPUL1, ANP32B, ACLY, IQGAP1, PDCD6IP, PRPF38B, RSU1, UTP3, TF, RHOT2, DIAPH3, COPG1, SUMO2, PPP2R2A, LSM2, PPP1CC,
TMEM94, SLC1A5, TYMS, STRBP, PFN2, RAE1, SAMHD1, PRDX4, HNRNPAB, TTLL12, NOMO1, PRDX1, POFUT2, H2BC21, PPIH, FEN1, CHTOP, AKR7A2, ARL2, LDLRAP1, IKBKB, CTSH, CFL1, ARHGEF1, INTS1,
POLR3D, UBA1, SPTLC1, MTA3, NUP153, TFAM, SCAF8, RPLP0, SDF4, PURA, YWHAG, UTP14A, S100A7, RTRAF, PHB1, ACTR1A, SUN2, PPIA, LGALS3BP, MDH2, PDCD10, ORC2, PRKD1, GARS1, MRPL19,
PRKAR1A, NR2C2, LARP1, AGO1, EHD1, ATG7, ZMPSTE24, VCAM1, MLKL, EXOSC9, BUB1B, JUN, NSUN5, WDR77, PARVB, DHX9, HACL2, RPN2, NEDD4, TAF5L, HCFC2, TLN2, DTYMK, CCNT1, DDX1,
RAB7A, ATP2B1, USP28, MCM6, TBL1X, MAT2A, VARS1, GSN, MBNL1, STXBP2, VPS52, PIK3R2, COP1, EXOSC4, PSMB4, ARF4, PRPF4, NUP214, SCAMP3, XRN1, FIP1L1, TRAP1, EIF2S2, WASHC5, LPCAT2,
CAPN1, PRKCD, CWC15, ALDH18A1, SRP68, SRSF10, S100A11, NEDD1, MYO9B, DIDO1, CYFIP1, ACACB, PRMT5, MYC, ZCCHC3, YWHAE, LMAN2, MAP2K2, ATP1A4, INTS3, SLC25A1, HSP90AB4P, RPS21, FBXO25, NR2F6,
NUDT1, CORO7, SQOR, ACTL6A, SFI1, HSPH1, AARS1, ATP2B2, HSPB1, MYO5C, MELK, DYNC1LI1, DDX20, LGALS1, YBX1, UBE2M, LCP1, SND1, CBR1, ATP5ME, HUWE1, HLTF, SMC2, TTK, RPL31,
RRP12, SART1, RPSA, CPSF7, YWHAQ, EXOC5, FARSB, AGBL1, IDH3B, SRSF1, TMED10, NEK9, PPP2R5A, GNAI2, RPL5, RPS6KA2, MRPS16, TAF9, CRKL, NUDT21, RPLP2, S100A8, SFXN3, MCM2, SMN2,
RBM14, EEF1D, H1-10, KDM1A, SUGT1, PPP1R10, CTNND1, QPCT, RAD18, NUP98, TUBB4A, H1-1, HSPD1, PUF60, ADK, HSD17B10, EXOC3, EIF4A3, HACD3, RPS6KA4, KCTD9, SLC7A5, LANCL1, STBD1, DRG1,
CALML5, MRTO4, RPL26L1, RPL24, VPS33B, PARVA, NIPBL, BAG2, SMARCAD1, RBX1, PSMD9, RPS27L, PTBP3, YWHAB, RPL32, SRSF4, LRRC8C, C18orf32, QKI, RPL13, TUBGCP2, MACROH2A1, IGHG1, ETFA, NACA,
DHX16, FXR1, COXFA4, ATP2A3, SH3BP1, NASP, SF3A3, RPL18, DNM1, SLC3A2, PTGR3, TOP1, AKAP11, GRK2, SEPTIN9, RPN1, IFI16, SYMPK, VDAC2, HNRNPH3, PEX10, BABAM2, DDX39B, UPF1, NXF1,
SETX, PTPN23, TTC9C, GALK1, H2AC4, ARCN1, SDCBP, AFG2B, CKAP4, TUBB, SF3B3, LAS1L, VTA1, MYO1E, MPP2, HSPA12A, UBAP2L, CYP2C8, MORF4L1, NDUFA5, OGDHL, SKA1, ACTG1, HSPA7, IGKV1-5,
PPME1, ALDH1B1, LONP1, MTHFD1L, CLGN, SREK1, PSMD2, CCT6B, PFKP, FBXO3, KHDRBS1, ANKRD12, SNRPF, AGO2, ACTN1, MIF, HAT1, PGAM1, SLMAP, RPS16, HEATR1, COPS6, PLOD1, GART, ABCD1,
EIF2S1, PCNA, ATL3, TRRAP, MCCC1, NDUFS1, ATP4A, PSMB5, ATP2A1, NOP16, CHERP, MED12, SLC1A3, SLC25A6, PSMA7, MYO1F, MTREX, GOLGA4, WRNIP1, ACTN3, MRPL9, CTPS2, MRPL12, KIF5B, MAGED1,
SACS, EXOC2, CCT6A, PAK1, SLC25A5, IQGAP2, EXOSC6, RPL10L, TFG, KMT2D, APOE, SEC24C, VPS36, UBD, KRT13, HMGA1, FUBP1, ACTR2, SLC2A1, RAP2B, NOA1, RBM17, DAZAP1, TOMM34, IGHM,
PRR4, NEK1, EHMT1, RASSF1, PKP1, HDAC2, CAP1, IPO13, LRWD1, UBE2L3, DDX42, HK2, NFKB2, ATXN2L, MAPRE1, PSMD14, DNM1L, KRT6C, HBE1, DNMT1, SF3B2, BLM, MAP1A, RPS24, ACTG2,
UBA5, NCOR2, DYNLL2, CPT1A, PRPF19, MAP3K3, SRRT, DPM1, ANKRD17, PRPF3, MAPK13, PCM1, ILF2, HNRNPK, F7, TWF1, FUS, UBASH3B, SNW1, HSPA2, RPL38, INTS12, DDX19B, RBMXL1, FNIP1,
PEX3, MATR3, MMS19, CAMKMT, EPS15L1, EEF1A1, KPNB1, TPX2, DDOST, SLC25A12, PRSS1, CAD, HNRNPM, CCDC8, THOC1, VCP, BBS7, LYAR, ELMO2, ATP2B3, RPS11, SMG5, STOM, RAB10, FLG2,
NR2F2, RPL35, SIK2, EWSR1, STAT5B, ATM, SERPINB8, HNRNPA3, RUVBL2, ATG4A, RTCA, PPP2R3B, PAICS, DHCR7, LRRC47, PACRG, OPLAH, PRKACA, CPSF6, CUL7, TARS1, RPS12, NCOA7, TUBB8, SNX3,
HP1BP3, CDC20, BAG6, S100A9, LRRC59, ACTN2, ATAD3A, ILKAP, LARP4, MORF4L2, TRMT112, HDLBP, ASB13, NAA15, SRSF2, CHTF18, MTDH, CDIPT, EIF4E, PABPC4, SMARCC1, CHCHD1, PSMA3, GSTP1, GEMIN4,
ANKLE2, SUPT16H, PSME3, TSGA10, LGALS7B, PTGES3, RANBP2, DNAJC9, DGAT2L7P, PRPF39, FYCO1, HNRNPH2, CHD7, EIF4B, ZBTB7C, LYPLA1, FDFT1, SRP72, TSG101, NSMAF, HSPA4, CSTB, PLAA, UBE3C, RPL3,
UCK2, DNAJC10, HCLS1, SMARCB1, TRAF6, TNPO2, PRP4K, IKBIP, THAP1, SDHA, RAB35, RABGAP1, DMAP1, GTPBP1, ATP2A2, CSNK2A1, IMPDH2, ACP1, POP1, IARS1, PGK1, GTF3C3, EEF1AKMT3, EIF4A1, DBN1,
ZNF121, AFDN, SET, ARF1, CABLES1, TBC1D15, KRT9, PPFIA1, ZWILCH, MOV10, ERH, CNBP, BCL7C, HCFC1, SNRPB, KRT27, PALM2AKAP2, APPL1, PCBP2, CEP55, PFN1, EXOC4, RCOR1, WDR6, EXOSC2,
RAC1, DDX27, VPS53, SPEN, KRT85, KRT75, APBB1IP, FLCN, AGO3, NUP188, XRCC6, NPM1, PTBP2, STON2, TUFM, KPNA4, CPSF2, PSMC6, OGDH, IPO8, OXSR1, MTHFD1, SQSTM1, NEDD8, ATR,
GNPAT, RPS10, YARS1, ENAH, CHLSN, ATRX, MCM7, LIMS2, CABLES2, DENND3, FERMT3, MRPL48, PPP2R1A, SSUH2, GFM1, CDK18, RAVER1, DLD, PPP2R2C, SERPINB2, RPS20, CUL3, BRD4, PEX16, RPTN,
UNC45A, PPP4R1, XPO7, MSH3, BYSL, UBL4A, H1-2, DKC1, TAF15, MYO18A, HNRNPU, TCP11L1, IER5, EIF3I, PDIA3, PWP1, MAPK1, TBK1, IKBKG, HIC2, NDUFA8, USP15, NTPCR, PICALM, MVP,
CPSF3, HSP90AA2P, NCSTN, CLIC1, SPTBN1, H4C6, BAZ1A, BEND5, CNP, FN1, ERCC6L, PYCR1, FYTTD1, LRRC40, PLOD3, PLK1, GNA12, MRPS9, AGL, RPA1, H2BC13, HIP1, FGFR1OP2, IPO5, GTF3C5,
LMO7, CSNK2B, SUGP2, USP10, NUF2, XRCC5, RPL22, HMGB2, SEC31A, TP53BP1, RCN2, CDK3, MRPS23, ABCB7, EEF2, CMBL, NUP133, ATP5F1D, HAUS7, TIMM50, COPB2, TP63, YAE1, BRD7, NOC3L,
RING1, BABAM1, NIPSNAP1, DDX3Y, CDK5RAP2, EIF3H, RPL10A, GCDH, SEC23A, MOB4, TTC1, CD2AP, EIF5A2, POLR1C, ARF5, ARHGAP4, APRT, FAM86B2, CCAR1, MAX, EPDR1, AP2S1, LSM12, AIMP2, SNRPA1,
RPL4, SSRP1, PLEC, RCC1, EIF3G, MYCBP2, NME1, PTRH2, SNU13, SRP9, EDC4, CNOT1, FBXO6, BAG4, ESD, YTHDC2, ATXN10, NOTCH1, DYNC1LI2, CSNK2A2, RBM25, PTBP1, NOLC1, RACGAP1, RASSF5,
PSMC1, HNRNPF, ANXA4, CHCHD2, CCT3, SHC1, FBXW4, TRIP13, ELP1, IPO7, AHCY, NAA38, S100A16, INTS8, GLYATL3, GPS2, ACTA2, SNRPG, TIA1, HNRNPD, HSP90B1, CSNK1A1, SNRNP70, DHRS4, MRPS11,
PPP2R2B, TPP1, COPS3, APP, MKI67, MAP2K3, G3BP1, PPP1CA, SEC63, PSMC3, RNF130, DDX54, IQCB1, MAPKAP1, DDX6, RPL36, MRPS7, BUB1, SSR1, TUBA3E, FAM91A1, IMMT, H3-4, SART3, KRT81,
XPOT, GRWD1, ERGIC3, HBZ, ERLIN2, RBM12B, RBM3, EEF1A2, KRT16, U2AF2, SEC31B, RPL23, PLS3, SNRPD2, LDHA, EEFSEC, TTC27, ATAD1, EIF3A, DDX19A, SMURF1, MYO15B, CORO1C, EPN1, USP39,
FHOD1, TRUB1, SYK, HSPA1B, EXOSC5, PSMD4, RNF17, HBG2, IGF2BP3, HSP90AB1, BZW2, TAF1, KRT17, PRCC, MAGEE2, HIP1R, TUBB4B, ATP5MF, QARS, BCAS2, PRKDC, WDR33, PPP4C, H1-3, IGF2BP2,
SRSF6, RNPS1, KIFBP, SSR4, CDK1, KNL1, MARCKS, S1PR5, CAPRIN1, MRE11, ROCK2, KIF2C, R3HCC1, DARS1, CSK, POGZ, METTL18, MLH1, MCCC2, PRKAR2B, RPL17, PPP2R5D, TAGLN2, CDCA4, ACTR3,
A2M, RANBP6, KANSL1, ERCC1, SRPRB, CDK5, NOP53, STAG1, COLGALT1, NCOR1, ZCCHC8, THBS1, CAPN2, AURKB, EIF3C, UMPS, STAT3, HYOU1, ABCE1, PIP, ANAPC1, AIFM1, POLD1, BZW1, EXOSC10,
MRPS27, RPS7, IST1, PTPN14, RPL8, TUBAL3, KLC1, DYNC2H1, TECR, CDK2AP1, INTS13, GLUD1, ALDH2, SRSF11, EIF4H, CCT4, RPS18, UBE2NL, ALDH3A2, GNA13, GDI2, BCR, EIF5B, CALM1, ATP5PB,
CACYBP, PDHB, EIF4G2, RPS26, POLR1A, CNOT10, PSMB1, FGFBP1, TIAL1, PSMA4, NDC80, PRKAG1, TPR, GMPS, PYCR3, FLNC, CLTCL1, SNAPC4, DLAT, IPO4, ACAD11, RPL18A, NUP210, DNAJB6, VDAC1,
SENP3, FBXW8, HSP90AA4P, OGT, PARP1, KHSRP, ATP5PD, WDR5, YBX3, RANBP1, PCCA, RPS17, SAFB2, DCD, USP7, F8, RBM15, PTPN11, RAB15, DYNC1I2, ACTC1, NIF3L1, GTPBP4, VAT1, ARFGEF2,
KIF21A, PIN1, LPCAT1, PSMA5, UACA, AURKA

Gene list: CCT8
chaperonin containing TCP1, subunit 8 (theta). This gene encodes the theta subunit of the CCT chaperonin, which is abundant in the eukaryotic cytosol and may be involved in the transport and assembly of newly synthesized proteins. Alternative splicing results in multiple transcript variants of this gene. A pseudogene related to this gene is located on chromosome 1. [provided by RefSeq, Sep 2013] (NCBI Entrez Gene Database, 10694)
Link: http://www.ncbi.nlm.nih.gov/gene/10694
